# TG(20:3(5Z,8Z,11Z)/20:4(5Z,8Z,11Z,14Z)/18:3(9Z,12Z,15Z))

Organism: Homo sapiens
Source: Harmonizome dataset HMDB Metabolites of Enzymes
Set type: metabolite
Association: protein-metabolite associations by manual literature curation
Measurement: association by literature curation

Genes (34):
APOA1, APOA4, APOA5, APOB, APOC3, APOE, CD36, CEL, CES1, CETP, CPT1A, CPT1B, CPT2, DGAT1, DGAT2, LIPA, LIPC, LIPE, LIPF, LIPG, LPL, MGLL, MOGAT1, MOGAT2, MOGAT3,
MTTP, P4HB, PLB1, PNLIP, PNLIPRP1, PNLIPRP2, PNPLA3, PNPLA4, SLC27A1

Link: http://www.hmdb.ca/metabolites/HMDB51222
